GO term: positive regulation of otic vesicle morphogenesis
Species: Sus scrofa
Database: Gene Ontology annotations
Description: Any process that activates or increases the frequency, rate or extent of otic vesicle morphogenesis.
Identifier: GO:1904120
Synonyms: up regulation of otic vesicle morphogenesis; up-regulation of otic vesicle morphogenesis; upregulation of otic vesicle morphogenesis
Parent terms: is a positive regulation of animal organ morphogenesis; is a regulation of otic vesicle morphogenesis; is a positive regulation of morphogenesis of an epithelium
Regulates: positively regulates otic vesicle morphogenesis
Aspect: biological process
Evidence codes: IEA electronic annotation

Genes annotated directly (1):
- STOX1 (storkhead box 1): involved in, IEA
